Disease: Kyphoscoliosis
Species: Homo sapiens
Database: Rat Genome Database disease ontology annotations
Description: A deformity of growth resulting in backward and lateral curvature of the spine.
Identifier: DOID:9004998
Synonyms: kyphoscoliosis 1; kyphoscoliosis deformity of spine; KYPSC1
Parent terms: is a scoliosis; is a kyphosis
Child terms with annotated genes: Ehlers-Danlos syndrome kyphoscoliotic type 2 (1)
Evidence codes: IAGP association of genotype and phenotype; ISO sequence orthology

Genes annotated directly (30):
- SGSH (N-sulfoglucosamine sulfohydrolase): IAGP from ClinVar PMID:25741868
- EFEMP1 (EGF-like fibulin extracellular matrix protein 1): IAGP from ClinVar PMID:25741868
- ARID1A (AT-rich interaction domain 1A): IAGP from ClinVar PMID:23097632; IAGP from ClinVar PMID:25741868
- DEAF1 (DEAF1 transcription factor): IAGP from ClinVar PMID:25741868
- L1CAM (L1 cell adhesion molecule): IAGP from ClinVar PMID:25741868
- AP4S1 (adaptor related protein complex 4 subunit sigma 1): IAGP from ClinVar PMID:16199547
- LAMA2 (laminin subunit alpha 2): IAGP from ClinVar PMID:25741868
- NBAS (NBAS subunit of NRZ tethering complex): IAGP from ClinVar PMID:25741868
- ARVCF (ARVCF delta catenin family member): IAGP from ClinVar PMID:25741868
- ADAR (adenosine deaminase RNA specific): IAGP from ClinVar PMID:25741868
- HOXA11 (homeobox A11): ISO PMID:18327665
- H1-4 (H1.4 linker histone, cluster member): IAGP from ClinVar PMID:25741868
- CDK13 (cyclin dependent kinase 13): IAGP from ClinVar PMID:25741868
- ASPM (assembly factor for spindle microtubules): IAGP from ClinVar PMID:19028728
- SLC22A5 (solute carrier family 22 member 5): IAGP from ClinVar PMID:11001791
- PGAP3 (post-GPI attachment to proteins phospholipase 3): IAGP from ClinVar PMID:24439110
- TRPV4 (transient receptor potential cation channel subfamily V member 4): IAGP from ClinVar PMID:19232556
- FBN2 (fibrillin 2): IAGP from ClinVar PMID:25741868
- HOXC10 (homeobox C10): ISO PMID:18327665
- HOXD10 (homeobox D10): ISO PMID:18327665
- CACNA1C (calcium voltage-gated channel subunit alpha1 C): IAGP from ClinVar PMID:25741868
- ERCC6 (ERCC excision repair 6, chromatin remodeling factor): IAGP from ClinVar PMID:25741868
- TGFBR1 (transforming growth factor beta receptor 1): IAGP from ClinVar PMID:16596670
- DYSF (dysferlin): IAGP from ClinVar PMID:17994539
- FBN1 (fibrillin 1): IAGP from ClinVar PMID:16199547; IAGP from ClinVar PMID:16222657; IAGP from ClinVar PMID:16571647; 2 more
- COL1A2 (collagen type I alpha 2 chain): IAGP from ClinVar PMID:25741868
- MED13L (mediator complex subunit 13L): IAGP from ClinVar PMID:25741868
- TGFBR2 (transforming growth factor beta receptor 2): IAGP from ClinVar PMID:25741868
- HOXD11 (homeobox D11): ISO PMID:18327665
- SOS1 (SOS Ras/Rac guanine nucleotide exchange factor 1): IAGP from ClinVar PMID:17143285

Genes annotated directly: IAGP from ClinVar (6):
- ATP1A3 (ATPase Na+/K+ transporting subunit alpha 3)
- ACTB (actin beta)
- PDZD4 (PDZ domain containing 4)
- PIEZO2 (piezo type mechanosensitive ion channel component 2)
- GPD1 (glycerol-3-phosphate dehydrogenase 1)
- VPS13B (vacuolar protein sorting 13 homolog B)

Further genes annotated to more specific terms (1):
FKBP14
